Organism: Mus musculus
Source: CellMarker 2.0
Tissue: Bone
Condition: normal

Marker genes (3):
- Csf1r (colony stimulating factor 1 receptor): reported as CD115; single-cell sequencing (PMID 27580035)
- Cx3cr1 (C-X3-C motif chemokine receptor 1): single-cell sequencing (PMID 27580035)
- Flt3 (FMS-like tyrosine kinase 3): reported as CD135; single-cell sequencing (PMID 27580035)

Cell type: Macrophage and dendritic cell precursor cell, Bone
Papers: Single-cell analysis of mixed-lineage states leading to a binary cell fate choice. Nature 2016 (PMID 27580035)
